negative regulation of epithelial to mesenchymal transition involved in endocardial cushion formation
Homo sapiens, Gene Ontology annotations

Any process that stops, prevents or reduces the frequency, rate or extent of epithelial to mesenchymal transition involved in endocardial cushion formation.

Identifier: GO:1905006
Synonyms: down regulation of epithelial to mesenchymal transition involved in endocardial cushion formation; down-regulation of epithelial to mesenchymal transition involved in endocardial cushion formation; downregulation of epithelial to mesenchymal transition involved in endocardial cushion formation
Parent terms: is a negative regulation of cardiac epithelial to mesenchymal transition; is a regulation of epithelial to mesenchymal transition involved in endocardial cushion formation
Regulates: negatively regulates epithelial to mesenchymal transition involved in endocardial cushion formation
Aspect: biological process
Evidence codes: IEA electronic annotation; ISS sequence or structural similarity

Genes annotated directly (1):
- TGFB2 (transforming growth factor beta 2): involved in, ISS (occurs in atrioventricular canal); IEA
